Organism: Caenorhabditis elegans
Source: WormCat

Genes (12):
- ast-1 (Transcription factor ast-1)
- elf-1 (ETS domain-containing protein)
- elk-2 (ELK transcription factor homolog)
- ets-4 (Transcription factor ets-4)
- ets-5 (ETS domain-containing protein;ETS domain-containing transcription factor ets-5)
- ets-7 (ETS domain-containing protein ets-7)
- ets-8 (ETS domain-containing protein)
- ets-9 (ETS domain-containing protein)
- F19F10.1 (ETS domain-containing protein)
- lin-1 (ETS domain-containing protein)
- miz-1 (SP-RING-type domain-containing protein;Zmiz1 N-terminal tetratricopeptide repeat domain-containing protein)
- svh-5 (ETS domain-containing protein;Ets-domain protein)

Category: Transcription factor: ETS
